# Warburg micro syndrome 3

Organism: Homo sapiens
Source: Rat Genome Database disease ontology annotations
Evidence codes: IAGP association of genotype and phenotype; ISS sequence or structural similarity

A Warburg micro syndrome that has material basis in autosomal recessive inheritance of homozygous or compound heterozygous mutation in the RAB18 gene on chromosome 10p12.

Genes annotated directly (1):
- RAB18 (RAB18, member RAS oncogene family): IAGP from ClinVar; IAGP from OMIM; IAGP from ClinVar PMID:21473985; 4 more

Identifier: DOID:0110718
Synonyms: MICRO SYNDROME 3; WARBM3
Parent terms: is a Warburg micro syndrome
